Organism: Xenopus laevis
Source: Gene Ontology annotations
Aspect: biological process
Evidence codes: IEA electronic annotation

Genes annotated directly (3):
- rars1.S: acts upstream of or within, IEA
- rars2.S: acts upstream of or within, IEA
- dalrd3.L (DALR anticodon binding domain containing 3 L homeolog): acts upstream of or within, IEA

GO term: arginyl-tRNA aminoacylation
The process of coupling arginine to arginyl-tRNA, catalyzed by arginyl-tRNA synthetase. The arginyl-tRNA synthetase is a class-I synthetase. The activated amino acid is transferred to the 2'-OH group of an alanine accetping tRNA. The 2'-O-aminoacyl-tRNA will ultimately migrate to the 3' position via transesterification.
Identifier: GO:0006420
Parent terms: is a tRNA aminoacylation for protein translation
